# HP_BILATERAL_BASAL_GANGLIA_LESIONS

Organism: Homo sapiens
Source: MSigDB 2026.2.Hs, Human Phenotype Ontology

Bilateral basal ganglia lesions

Members (12):
CMPK2, COX15, DNAJC19, JAM2, MYORG, NAA60, PDGFB, PDGFRB, RFT1, RRP12, SLC20A2, XPR1

Exact source: HP:0007146
